Organism: Homo sapiens
Source: ChEA3 tissue library, innate immunity
Content: genes co-expressed with the factor in samples of this tissue

Co-expressed genes (300):
RYBP, SNX16, TOP1, RAB21, HIVEP2, EPG5, LATS2, THAP1, CH17-472G23.4, CLIC4, RRAGC, DYRK3, ARL5B, STRN3, ZBTB43, DNAJB9, SOCS3, FNIP2, PALS1, KBTBD2, ARL13B, RAB5A, ELOVL7, MED13, DNAJC27,
MAMLD1, CCSER2, HDX, DNAJB6, RBBP6, RBM7, BIRC2, ARFGAP3, CCDC117, MIER3, PPP2R2A, SAV1, BTBD7, RABGEF1, BRAF, SIRT1, PNPLA8, RB1CC1, CPNE8, FOXO3, PPP4R2, TP53BP2, CCNT2, BACH1, SNIP1,
WBP4, SOD2, RAPGEF2, EPC2, RP2, WDR20, SCML1, GORAB, CCNJ, LAMTOR3, CRY1, RBBP8, DCP1A, ELK1, ABTB2, PPP1R15B, TNFAIP8, DNAJC25, PFKFB3, MAFG, LRP12, CDKN2B, CPEB4, KLF5, PANX1,
KANSL1L, AMMECR1L, TBC1D22B, UBTD2, ACTN2, TJP2, PALM2AKAP2, SAMD4A, MORC3, PAPOLG, IL1R1, CYLD, SNAPC1, PTGS2, AFF4, ARL8B, FNIP1, SLC26A2, FNDC3A, FEM1C, LIG4, YTHDF3, PTX3, FSD1L, TIPARP,
USP12, IL1RN, SPAG9, SPART, TNFAIP3, N4BP2L1, INSIG1, TAB3, BTG3, TMEM217, TNIP3, USP42, ABI1, ICAM1, TRIM25, IL10, SWT1, LYSMD3, MB21D2, STK26, DDX60L, GFPT2, CFAP99, IL7, CHM,
SLC41A2, RRN3, GPBP1, STRIP2, STAT4, SERPINB2, YOD1, IRAK2, B4GALT5, SLCO3A1, KDM7A, NOCT, TBC1D15, EREG, ZNF277, BRPF3, NAMPT, SCYL2, ZHX2, IKZF5, MFHAS1, LRRFIP2, KMO, ZNF267, RND1,
WTAP, THAP2, TMEM185B, SLAMF7, DNAJA1, PCGF5, SNN, GPRC5A, ATP2C1, SLC19A2, DDX3Y, SLAMF1, FAM107B, KLF9, PTPN1, TTC33, RIPOR3, RNF2, TRIP10, RIPK1, RHOU, NAB1, RNF19B, FBXL3, PSMD12,
CD274, TRIM36, XRN1, IER5, LSMEM1, CLIP1, ASTL, RAB3GAP1, PPTC7, EHD1, CREBRF, PIK3CA, SAMTOR, MAP3K8, IL36RN, PTGES3P1, RP11-603B24.2, CEMIP2, TNFRSF10D, GPR132, DLL1, UBE2D1, HCAR2, PIM1, TENT2,
PLEKHF2, AMPD3, TVP23B, ELL2, CDC73, PELI1, GCH1, GJB2, ADM, CMAHP, DDX3X, ZC3H12A, CEP85L, CCNYL1, RPS6KC1, GCNT4, RP11-466G12.3, C2orf66, CDKN1A, RASSF8, DOCK4, FZD6, ERO1B, PIGA, TSLP,
TLK2, SDC4, PNRC1, OSBPL8, PRDM8, COQ10B, CTD-3088G3.8, SMNDC1, TMEM63B, DNAJB4, LITAF, PSEN1, MPZL1, CCL4, RP11-456P18.2, TRAF1, SPTY2D1, SGPP2, ETS2, LARP1B, HS3ST3B1, TICAM1, LMLN, CYRIA, SMIM3,
TNFSF9, TDRD7, SIK3, PCF11, MGAT2, NBN, WI2-1896O14.1, ABRAXAS2, BAZ1A, CD44, AGTR1, LEMD3, NUP58, ZNRF2, SPSB1, TRAF3IP2, ANKLE2, XIRP1, DENND5A, C11orf91, SGMS2, ACOX3, PPP3CC, FNDC3B, NFE2L2,
TUFT1, SBNO2, PRLR, SPATA13, TNF, LRCH1, ZBTB5, DDX60, CUL3, PITPNB, PDE4DIP, PSPC1, ZNF189, TMEM252, HAS1, NFKBIA, ACOD1, BATF2, ZNFX1, ATP6V1C1, HELZ2, PI4K2B, CFHR3, ATP13A3, DUSP2

Transcription factor: ZNF654 (zinc finger protein 654)
